Organism: Caenorhabditis elegans
Source: Alliance of Genome Resources disease annotations
Evidence codes: IEA electronic annotation

Associated genes (1):
- prx-2 (RING-type E3 ubiquitin transferase (cysteine targeting)): implicated via orthology, IEA based on PEX2 (Hsa), Pex2 (Dme)

Disease: peroxisome biogenesis disorder 5A
A Zellweger syndrome that has material basis in homozygous mutation in the PEX2 gene on chromosome 8q21.
Identifier: DOID:0080480
Synonyms: PBD5A; Peroxisome Biogenesis Disorder 5A (Zellweger)
Parent terms: is a peroxisomal biogenesis disorder; is a Zellweger syndrome
